# otic vesicle development

Organism: Macaca mulatta
Source: Gene Ontology annotations
Aspect: biological process
Evidence codes: IEA electronic annotation

The process whose specific outcome is the progression of the otic vesicle over time, from its formation to the mature structure. The otic vesicle is a transient embryonic structure formed during development of the vertebrate inner ear.

Genes annotated directly (3):
- COL2A1 (collagen type II alpha 1 chain): involved in, IEA
- PAX8 (paired box 8): involved in, IEA
- SOX9 (SRY-box transcription factor 9): involved in, IEA

Identifier: GO:0071599
Parent terms: is a sensory organ development; is a tube development; is a inner ear development; is a epithelium development
Child terms with annotated genes: otic vesicle morphogenesis (1)
